Organism: Homo sapiens
Source: miEAA, GO Annotations mature

microRNAs (2):
- hsa-miR-210-3p
- hsa-miR-219a-5p

microRNA set: negative regulation of neuron projection development (GO:0010977)
